Gene list: Uveitis, noninfectious or NOS
Species: Homo sapiens
Database: Enrichr library PheWeb 2019
Set type: genes mapped to variants associated with a trait
Resource: http://pheweb.sph.umich.edu/

Genes (20):
- ACO1 (aconitase 1)
- AIG1 (androgen induced 1)
- ARL4C (ARF like GTPase 4C)
- EN1 (engrailed homeobox 1)
- GABRB1 (gamma-aminobutyric acid type A receptor subunit beta1)
- HAPLN1 (hyaluronan and proteoglycan link protein 1)
- KCNJ15 (potassium inwardly rectifying channel subfamily J member 15)
- LDLRAD4 (low density lipoprotein receptor class A domain containing 4)
- LHCGR (luteinizing hormone/choriogonadotropin receptor)
- MICB (MHC class I polypeptide-related sequence B)
- MIER2 (MIER family member 2)
- MYRFL (myelin regulatory factor like)
- RAP2C (RAP2C, member of RAS oncogene family)
- RBMS3 (RNA binding motif single stranded interacting protein 3)
- SLC6A14 (solute carrier family 6 member 14)
- SPMAP2 (sperm microtubule associated protein 2)
- STON1-GTF2A1L (STON1-GTF2A1L readthrough)
- TMEM182 (transmembrane protein 182)
- ZNF536 (zinc finger protein 536)
- ZNF684 (zinc finger protein 684)
